# GO0048286 lung alveolus development

Organism: Rattus norvegicus
Source: miEAA, miRWalk GO mature

microRNAs (6):
- rno-miR-1-3p
- rno-miR-145-5p
- rno-miR-206-3p
- rno-miR-320-3p
- rno-miR-494-3p
- rno-miR-9a-5p
